Organism: Mus musculus
Source: Mouse Genome Informatics, Mammalian Phenotype annotations of single-gene genotypes

Genes whose perturbation gives this phenotype (1):
- Trpv4 (transient receptor potential cation channel, subfamily V, member 4): Trpv4<tm1Rck>/Trpv4<tm1Rck> PMID:14581612

Phenotype: decreased circulating antidiuretic hormone level
less than the normal concentration of the peptide hormone in the blood that is normally released by the neurohypophysis to control water metabolism and balance by regulating water loss; it also contracts smooth muscle
Identifier: MP:0005611
Synonyms: decreased circulating level of ADH; decreased circulating level of antidiuretic hormone; decreased circulating level of AVP; decreased circulating level of vasopressin; reduced circulating antidiuretic hormone level
Parent terms: is a abnormal circulating antidiuretic hormone level; is a decreased circulating hormone level
